Gene list: SNU899 UPPER AERODIGESTIVE TRACT
Species: Homo sapiens
Database: Enrichr library Cancer Cell Line Encyclopedia
Set type: genes highly expressed in a cancer cell line relative to other lines
Resource: https://portals.broadinstitute.org/ccle/home

Genes (82):
ABCA13, ADAM28, ADAM8, ANKUB1, ANO1, ANO9, APOL1, ARHGEF4, ATP12A, B4GALNT2, C6orf58, CALML3, CALML5, CAPN12, CCL20, CD177, CD7, CERS3, CFAP43, COL17A1, CSF3, CX3CL1, CXCL3, CXCL6, DKFZP434J0226,
DKFZp451B082, DLK2, DUOX1, DUOX2, DUOXA1, EYA2, FAM181A, FAT2, GRIK1-AS1, H19, IL19, IL1A, IL36G, IRX4, KHDC1L, LOC285084, LOC285740, LOC339874, LOC613126, LOC643529, LOC730091, LPAR3, LY6D, MIR205, MORN3,
MUC16, MUC2, MUC4, NCCRP1, OFCC1, PADI3, PDIA2, PHYHD1, PI3, PROM2, PRSS27, PSCA, PTK6, RAPGEFL1, RHBDL1, S100A8, S100A9, SACK1C, SCEL, SCGB1A1, SH3GL1P2, SLC6A14, SOX15, SOX21, SUSD2,
SYT8, TNFSF18, TSKS, UPK1B, ZC3H12A, ZG16B, ZNF750
